Set: abnormal pillar cell morphology
Species: Mus musculus (genes given as human orthologs)
Database: Harmonizome dataset MPO Gene-Phenotype Associations
Description: any structural anomaly of the supporting cells that form the inner and outer walls of the tunnel in the organ of Corti (Mammalian Phenotype Ontology, MP_0003825)
Link: http://www.informatics.jax.org/searches/Phat.cgi?id=MP:0003825
Set type: phenotype
Association: gene-phenotype associations from phenotyping studies of knockout mice
Measurement: association by various assays depending on phenotype

Genes (15):
ADGRV1, ATP2B2, CDKN1B, CYS1, ESPN, FGF20, FGFR3, GATA3, PAX8, PCDH15, POU4F3, SOD1, SPRY2, SRRM4, THRB
